multiple symmetric lipomatosis
Xenopus laevis, Alliance of Genome Resources disease annotations

A condition characterized by the growth of unencapsulated masses of ADIPOSE TISSUE symmetrically deposited around the neck, shoulders, or other sites around the body.

Identifier: DOID:14116
Synonyms: benign symmetrical lipomatosis; cephalothoracic lipodystrophies; cephalothoracic lipodystrophy; cervical symmetrical lipomatosis; familial benign cervical lipomatosis; Launois-Bensaude's lipomatosis
Parent terms: is a lipomatosis
Evidence codes: IEA electronic annotation

Associated genes (2):
- mfn2.S (mitofusin 2 S homeolog): implicated via orthology, IEA based on MFN2 (Hsa)
- mfn2.L (mitofusin 2 L homeolog): implicated via orthology, IEA based on MFN2 (Hsa)
